# negative regulation of macrophage differentiation (GO:0045650)

Organism: Homo sapiens
Source: miEAA, GO Annotations indirect mature

microRNAs (105):
hsa-miR-10b-5p, hsa-miR-1202, hsa-miR-122-5p, hsa-miR-1264, hsa-miR-1267, hsa-miR-1273h-5p, hsa-miR-129-5p, hsa-miR-143-5p, hsa-miR-148b-3p, hsa-miR-149-3p, hsa-miR-210-3p, hsa-miR-214-5p, hsa-miR-218-5p, hsa-miR-223-5p, hsa-miR-26b-5p, hsa-miR-3065-5p, hsa-miR-30b-3p, hsa-miR-30c-1-3p, hsa-miR-30c-2-3p, hsa-miR-31-3p, hsa-miR-3121-3p, hsa-miR-3122, hsa-miR-3135b, hsa-miR-3165, hsa-miR-3194-3p,
hsa-miR-363-5p, hsa-miR-3652, hsa-miR-367-5p, hsa-miR-3672, hsa-miR-3689a-3p, hsa-miR-3689b-3p, hsa-miR-3689c, hsa-miR-383-3p, hsa-miR-3913-5p, hsa-miR-3972, hsa-miR-3973, hsa-miR-431-5p, hsa-miR-4423-5p, hsa-miR-4430, hsa-miR-450a-1-3p, hsa-miR-4728-3p, hsa-miR-4728-5p, hsa-miR-4755-3p, hsa-miR-4789-5p, hsa-miR-495-3p, hsa-miR-5006-5p, hsa-miR-504-3p, hsa-miR-520d-5p, hsa-miR-524-5p, hsa-miR-548a-5p,
hsa-miR-548aa, hsa-miR-548ab, hsa-miR-548ac, hsa-miR-548ad-5p, hsa-miR-548ae-5p, hsa-miR-548ak, hsa-miR-548am-5p, hsa-miR-548ap-3p, hsa-miR-548ap-5p, hsa-miR-548aq-5p, hsa-miR-548ar-5p, hsa-miR-548as-5p, hsa-miR-548au-5p, hsa-miR-548ay-5p, hsa-miR-548b-5p, hsa-miR-548bb-3p, hsa-miR-548bb-5p, hsa-miR-548c-5p, hsa-miR-548d-3p, hsa-miR-548d-5p, hsa-miR-548h-3p, hsa-miR-548h-5p, hsa-miR-548i, hsa-miR-548j-5p, hsa-miR-548o-5p,
hsa-miR-548t-3p, hsa-miR-548w, hsa-miR-548y, hsa-miR-548z, hsa-miR-559, hsa-miR-5688, hsa-miR-5691, hsa-miR-5698, hsa-miR-574-5p, hsa-miR-6501-5p, hsa-miR-6513-5p, hsa-miR-6514-3p, hsa-miR-6745, hsa-miR-675-3p, hsa-miR-6768-5p, hsa-miR-6779-5p, hsa-miR-6780a-5p, hsa-miR-6785-5p, hsa-miR-6788-5p, hsa-miR-6799-5p, hsa-miR-6805-3p, hsa-miR-6811-3p, hsa-miR-6864-3p, hsa-miR-6867-5p, hsa-miR-6883-5p,
hsa-miR-7106-5p, hsa-miR-744-3p, hsa-miR-8055, hsa-miR-8075, hsa-miR-887-5p
